anterograde dendritic transport
Gallus gallus, Gene Ontology annotations

The directed movement of organelles or molecules along microtubules from the cell body toward the postsynapse in dendrites.

Identifier: GO:0098937
Parent terms: is a dendritic transport
Child terms with annotated genes: anterograde dendritic transport of messenger ribonucleoprotein complex (2); anterograde dendritic transport of neurotransmitter receptor complex (1)
Aspect: biological process
Evidence codes: IEA electronic annotation

Genes annotated directly (1):
- RAB17 (RAB17, member RAS oncogene family): involved in, IEA

Further genes annotated to more specific terms (3):
- KIF5B (kinesin family member 5B)
- STAU1 (staufen double-stranded RNA binding protein 1)
- STAU2 (staufen double-stranded RNA binding protein 2)
